# IGFBPL1

Organism: Homo sapiens
Source: miEAA, miRTarBase mature

microRNAs (1):
- hsa-miR-148b-3p
